DTX2 (Homo sapiens): relations recorded in MSigDB transcription factor motif sets

DTX2 has its expression controlled by BACH2; FOXA1; FOXO4; GABPA; GABPB1; GABPB2; JUN; MAFG; NFE2; NFE2L1; NFE2L2; NR3C1; STAT1; STAT5A; STAT5B; TAL1; TCF3; ZBTB18.